protein C inhibitor-plasma kallikrein complex
Homo sapiens, Gene Ontology annotations

A heterodimeric protein complex that contains protein C inhibitor (SERPINA5) and plasma kallikrein (KLK1B); formation of the complex inhibits the serine protease activity of plasma kallikrein.

Identifier: GO:0036030
Synonyms: PCI-plasma kallikrein complex; plasma serine protease inhibitor-plasma kallikrein complex; protein C inhibitor-KLKB1 complex; serpin A5-plasma kallikrein complex; SERPINA5-plasma kallikrein complex
Parent terms: is a serine protease inhibitor complex
Aspect: cellular component
Evidence codes: IDA direct assay

Genes annotated directly (1):
- SERPINA5 (serpin family A member 5): part of, IDA PMID:2844223; IDA PMID:8536714
